Factor: SNAI2 (snail family transcriptional repressor 2)
Organism: Homo sapiens
Source: GTRD 20.06 (part 4 of 8)
Method: at least one ChIP-seq meta-cluster of the factor in the promoter, -1000 to +100 bp from the transcription start site

Bound genes, continued:
ENSG00000250622, RAB6C, PI4KA, HSD3B7, ENSG00000226520, AC107980.1, MIR4521, OLR1, ATP2C2-AS1, MIR4780, VPS9D1-AS1, WDR59, RETREG1, GBGT1, LINC01748, ENSG00000234571, MIR1224, MAPK1, CACNA1D, DHX29, GTF2I, TAF1D, RHOT1, RBM33-DT, MANBA,
AC004854.2, GATB, DDHD1-DT, MLF2, ZNF79, ENSG00000256028, AGO3, RN7SL520P, WASF1, PCYOX1L, CALHM6, RPS17P3, LCE3B, RRN3, DDX43P2, SLC7A6, ZNF827, EEF1B2P2, LOC124900637, RPL10A, ANXA7, ENSG00000224067, RNPC3-DT, ZNF223, ENSG00000232098,
SLC1A3, SACS-AS1, NOP56, BBS2, RPS6KL1, ENSG00000214433, RN7SL419P, MT-ND5, ENSG00000235549, FLVCR1, BRSK2, FUT8, NEFHP2, INF2, SRRT, IRAK4, ORC6, ENSG00000259579, HP1BP3, ZNF141, ENSG00000215096, GMPPB, CAMK2B, PDK4, MIR4531,
PRRX2-AS1, PPP1R3F, GOLM1, ENSG00000168630, PDRG1, C1orf198, TRAF3IP2, LPGAT1, ACD, SPMIP4, AEBP1, SRD5A3-AS1, SMURF1, AC005703.4, OR10B1P, NSUN4, AC016933.1, APOC3, POPDC1-AS1, AC004852.2, UBIAD1, HEXA, RRP7A, TBX1, GPD1,
Z82244.2, LINC01126, KATNIP, LOC100421468, LRMDA, ENSG00000225511, LINC00847, ENSG00000225787, UBE2Q2, ENSG00000259228, AACSP1, APC, PRR15L, RHPN1-AS1, COG1, CD68, SNX17, ENSG00000281548, CPA1, SIK2, ENSG00000229862, TRMO, NRXN3, ADAMTSL1, DROSHA,
EBNA1BP2, SPAG8, ENSG00000166272, NMU, MIR4782, CXXC1, RNVU1-4, ANGPTL5, PMCHL2, MC4R, MIR3925, B4GALT7, LOC100133225, ME3, ZNF613, AMPD3, PTPN23-DT, ESRRA, ATP6V1C2, CARD19, KIRREL2, ELAVL4, AC099509.2, BOLA3-DT, MTBP,
SMOX, MPDZ, AIFM3, ZNF19, AC104777.1, KAT2B, KCNC3, AL162400.2, FLVCR2, RN7SL417P, LOC102723896, PATL2, ENSG00000259269, TRPT1, AC008522.1, CYB561D2, RN7SL322P, AL121757.3, KCTD9, EVA1A, ENSG00000257488, NAA60, NREP, C10orf90, ENSG00000234515,
LOC124901635, ENSG00000264443, AC132938.2, CA10, ENSG00000248121, SNRNP27, BRIX1, LINC00839, ENSG00000281010, TM9SF2, APPL2, LOC101928596, C14orf180, CAPN3, WDR13, IRGM, RPLP0P2, LRRC8C, MT-TR, PDHA1, RPL7P19, RTBDN, LOC124905119, SLC35B1, SPPL2A,
ENSG00000272967, MTA1, AL162311.3, NXPE2, FZD10-AS1, ACTN1, AC019254.1, AC084125.4, C16orf95, TNNT2, DCUN1D4, AC107909.1, MLIP-IT1, ENSG00000213761, SFI1, AL390961.1, PSMD4, ENSG00000205105, KRR1, AL691426.1, LOC102723305, LRRC1, GABRG2, CHD9, HPSE,
RN7SKP52, MAPK8, LOC124905040, SNORD46, API5, NOL8, EIF3I, LOC124900536, AL139246.4, ENSG00000279641, C9orf163, GARNL3, PSMC3IP, TPRKBP2, TRAPPC2, TP53I13, LPAR6, AL627443.1, SOS1, ACADM, PYY, RHBDF1, PFDN2, RN7SL684P, SLC40A1,
TNIP1, TTI2, ENSG00000182257, ENSG00000266844, TDRD10, AKR7A2, AC110023.1, AC012435.3, ENSG00000253832, ZBTB3, TIPE1, ENSG00000230637, ZNF521, ENSG00000280916, SMIM19, ERLEC1, UBE2K, MSS51, SUSD4, PUM2, ARHGAP24, ENSG00000229900, RNU4ATAC, STYXL2, RIN2,
DIP2C-AS2, ENSG00000272752, PARP11, ENSG00000250910, AC009403.2, AC073842.2, HSPA5, ATP6V1H, AC124067.1, ABHD14A-ACY1, ENSG00000280852, ENSG00000259843, AGTRAP, ERCC1, ENSG00000226435, LOC124904721, BRWD1P3, PPP2R5A, MED15, OR11M1P, RNU6-41P, TMEFF2, FNBP1, CPNE3, CHIA,
FHL2, AC099811.5, KRT18P13, P2RX4, C13orf42, ENSG00000224093, IGFALS, ADGRE3, PRPH2, ITCH, GGA2, CMPK2, ZBTB45, LRRN1, ENSG00000272822, POGLUT1, ASB7, ENSG00000228512, HEXIM2-AS2, HMGA1, GRB7, LCE1A, RNF130, AC100788.1, FLT3LG,
ENPP3, N4BP3, MUC1, DNAJC2, RNU6-48P, ENSG00000228065, ZIC4, AP003900.1, KIAA1671, PRRT2, TRMT10B, AC100781.1, AC087289.2, CFAP276, TMED9, RNASEK, ARL14EP-DT, GMDS, WDFY3-AS2, NUP210L, OVOS2P, AP000873.3, MAP3K4, NLRP12, SHISA7,
ENSG00000260742, HRAS, ENSG00000271949, TOR3A, AMZ2P2, L3MBTL3, PCM1, TRIM63, TMOD3, MEST, ENSG00000232824, ELOVL3, CRB1, RGSL1, ZNF57, AC019254.2, AC010998.2, ZNF300, ASPNAT, CCDC9B, DNHD1, ITGB3BP, LGI3, COLGALT2, IFITM1,
TMEM91, RN7SKP16, SPNS3, DNAJC30, ZNF443, HGSNAT, PPCDC, ZNF780B, AC003982.1, FKBP7, RAB18, TRG-AS1, ENTPD1-AS1, LINC00494, ENSG00000264575, WFDC8, AC016396.1, ENSG00000270569, ENSG00000266969, MTRES1, DCPS, CCDC59, CIAO2B, ENSG00000154874, RPL32P20,
AC244517.4, EMX2, KCNC4-DT, MOSMO, RPL7AP60, RALGAPA2, BAK1, LOC124902076, AL358332.1, OXA1L, PLXNA1, RN7SL753P, TMEM178B, AC090692.1, MMP28, BUD23, KIF18B, CPLX2, FGF14-AS2, AC124283.3, CYP2C18, MIR3650, ST3GAL2, MIR4298, RNU6-31P,
SEC62, SLC39A7, ADH1B, C2orf76, AC009716.1, AC099524.1, NTF4, RNU1-6P, CLIC5, ENSG00000261067, KLF2-DT, PRADC1, MIR6767, PADI2, SMS, LINC01198, ENSG00000267402, ENSG00000267191, CRNKL1, LINC02408, EDIL3-DT, ENSG00000254590, GLMP, ZDHHC5, PNPLA3,
FAT2, FADD, TMEM190, SLC27A2, PGD, ANKHD1, ZNF503, MYOM3, ETV6, ENSG00000235083, ZMAT4, UFC1, TAF4, DHX37, LARP4, OR51T1, RPUSD4, RUBCN, VN2R9P, LRRD1, PDK3, ARSB, VTI1A, MIR744, ZNF614,
TMEM167B, AF106564.1, MIR4753, ZNF511-PRAP1, EPN3, FAM117A, MIRLET7IHG, LOC102724087, RNU6-420P, ZNF554, ANO9, OSMR, LOC105374041, AC120498.9, CHRNB2, MYL6B-AS1, SPNS1, STARD10, RNU6-1223P, MDGA2, KRTAP9-10P, CXADR, AC091965.1, CSNK1A1, CSTF1,
AC105935.1, WDR24, SSTR2, MLLT3, CCDC69, ENSG00000233272, ATN1, TTC24, SPC25, TRCR1, TM2D3, SRBD1, HPS4, AC068790.6, CBR3-AS1, DPH3P2, TMEM209, ZC3H4, ENSG00000268400, HNRNPK, SMAD5, DAPL1, LMX1B-DT, SRSF2, RECQL,
Z82202.1, AL161909.2, ZNF510, SNX22, CMTM6, ENSG00000271536, PON2, ENSG00000279212, ENSG00000229226, AC089999.1, LNC-LBCS, YTHDC1, ENSG00000268455, NETO2, PTBP3, ENSG00000255723, ELANE, LOC101929657, SCARNA18, DNASE1L1, AL359878.1, AC048382.1, NUDCD1, LY6G5B, AL390066.1,
RHOBTB3, SNAI2, GYG1, RTF1, NOMO1, CKLF, HERPUD2, AC115102.1, NRBP1, DGKE, SCX, AL157944.1, RBM3, RNA5SP456, CLHC1, ZNF252P, SSBP2, TRPM3, TMEM232, LOC105372165, GPBP1, COA5, RNF126, NSUN7, PHLDB1,
AC087241.4, ENSG00000237494, OR4C10P, AC064807.3, SYT11, TIA1, GSTCD, CD44, ENSG00000233877, TSC2, NOM1, EIF3H, TMEM51, CHMP6, PHACTR4, EVA1B, CLCN5, FLVCR1-DT, SPRR2C, MTIF2, FICD, ZFR2, RUSC1, CHML, RECQL5,
PPP1R13B, AC004832.4, ENSG00000232265, RNU4-53P, MTCO3P13, CCDC137, UBALD1, AC002044.1, LINC00659, BRINP1, ACE, RNF187, BTBD7, TAGAP, MIA2, ENSG00000271598, SUGP1, SPATA20, SLC16A2, PAX8-AS1, ENSG00000249773, VCF1, KL, CDON, LARP6,
AC095057.2, TFAP2A, FRAT2, ENSG00000230339, OR4G4P, TOP2A, LOC105372253, SNX30, ENSG00000279629, DRAM2, SLC31A2, TRAJ30, ENSG00000237193, NDUFB6, LINC01497, ENSG00000268870, CHMP1B, ODAD2, ZNF829, MTCYBP34, AP3M1, AC008121.3, HMGA2, ENSG00000226942, ENSG00000226745,
YAE1, RMP64, WDR5, GALK1, PCDHA7, SCAF4, FAM24B, FARS2, ENSG00000133961, ENSG00000258392, NUP155, ENSG00000275406, TMC7, ENSG00000249203, CHMP7, AC012451.1, AC005740.4, INTS10, OR4Q3, RETSAT, VPS26B, AC005324.5, ENSG00000250634, LIMK2, FGF12-AS2,
RNU1-115P, ZNF888, AC008870.2, PCSK6-AS1, LINC01993, LOC100422519, SRGAP2, MAN2A2, AL353612.1, METTL6, GNAT1, KIF22, ENSG00000260411, ENSG00000277563, RN7SL153P, BANP, ZNF66, ENSG00000274551, FAM222A, DDX5, TRIM15, TMED7-TICAM2, LYPLA1, CCDC66, RPL7P5,
ELOC, RUSC1-AS1, SPATA7, TNFRSF10A-DT, AC016396.2, EMSY, AL109614.1, ENSG00000224647, PEX7, RAB3GAP1, AP001107.2, ENSG00000259632, HS3ST5, RN7SL306P, TMEM130, ENSG00000234773, HERC5, TRIP12, EFR3B, ABCB10, ENSG00000260170, BMAL1, VPS35, MFSD6L, ENSG00000236527,
ENSG00000274798, AC007463.1, CFLAR-AS1, PABPC1L, RPL36AL, RAB29, UBE2W, AL133299.1, FRG1, GNA14, TNRC6A, APBA2, SNRK, SLC66A3, ENSG00000237349, MICAL3, PDLIM5, AC008429.3, RBM12, HOXB3, PAMR1, LNCTAM34A, RCCD1, AGAP3, PRR15,
PLK4, UBA1, ZNF92, RPL23AP5, ENSG00000230946, MIR199A2, ASIP, LINC00173, AC093732.2, TTC1, AL445933.2, EPHA6, SPMIP9, ZC3H7A, NAAA, KMO, PHPT1, PUSL1, RWDD2A, NIFK, HACD2, DNMBP, FAT3, CBLL1, AC011257.1,
RDH13, ZNF350-AS1, PCDHB10, AC010883.1, SFXN5, MMP27, STEAP1, RAPGEF6, ENSG00000225900, ZBTB18, AC008731.1, EPOR, SSC5D, HTT, ENSG00000271855, ENSG00000253841, ENSG00000236417, AP001062.2, PCED1A, RNU6-912P, ARMH1, ENSG00000124593, FAM133GP, ENSG00000281192, ELK1,
ARPC5, IFNAR2, FAM81B, RILP, AL137802.2, GMNN, TCF24, CYP4F36P, ENSG00000233246, PA2G4, CMC1, QRSL1, SMAD3-AS1, RN7SKP42, AC145285.3, LUARIS, F3, MT-TP, RAB35-AS1, CHRNB4, KLF13, RGS17, HAAO, AC018761.4, C3orf52,
CIRSR, RBMXL1, ZNF621, RNU11, MT-ND4L, PLPP6, E2F3, TM6SF1, TLCD4, RPN2, GCFC2, INMT, RPL6P19, APTX, SVEP1, MTMR7, IER3, AC091730.1, KHDC1L, AL136460.1, ENSG00000276528, NRIP2, DUSP14, RNU6-433P, OR56B1,
STPG2, GPRACR, GNG7, ITLN1, TBC1D22A, ZFAND5, AL356488.2, BAALC, IQGAP3, RAP1B, SOX1, DNTTIP1, LINC00345, DDX6, PPP1R13B-DT, STYX, AGXT, PLA2G4C, GNMT, ASMER1, DKK2, ENSG00000250721, TEX14, AC245014.1, GALNT7,
ENSG00000223965, hsa-mir-1253, WASL-DT, RN7SL383P, ENSG00000269546, ERCC6L2, GRINA, SPTB, MINDY2, ENSG00000232835, MIR200C, TSPAN31, IGLV1-40, CYB5R2, KRT10-AS1, SFPQ, LOC100533848, NT5E, ENSG00000230530, CYSRT1, ENSG00000236459, AL358781.1, ANXA11, CYB5R5, GPR89P,
PTCHD4, ZNF346, RPL7AP67, RNU6-560P, EVI5, USP14, IFT74, SEPTIN4-AS1, MIR5696, CEBPA, MYH9-DT, ENSG00000232104, FAT1, AC092119.2, CLCN4, GSTM3, ENSG00000176659, AL136982.7, DMTF1, MIR6749, NRG3, PERP, SP3, CARHSP1-DT, ENSG00000261522,
AC087752.3, ANAPC5, PAG1, PHOSPHO1, HSD17B14, HCCS-DT, SLC14A1, TOR4A, ENSG00000274717, MAP3K20, CENPA, SARS1, FASTKD1, WIPI2, DCAF13, LINC02583, MIR3649, AC022182.1, PRSS37, ENSG00000232994, APPL1, ENSG00000224897, ALG12, PDGFC, CA11,
ENSG00000225808, ENSG00000279255, BBS12, AC027243.1, FAM149B1P1, ACSF3, LYVE1, RNF43, RN7SL569P, AC008705.2, LDAH, CPVL-AS1, AL358933.1, TMEM225B, SSR1P2, NBEAL2, DAW1, AC090618.1, LPXN, AC087190.2, SLC5A2, TMED8, CORO7-PAM16, H2AC1, ENSG00000253390,
UBE2Z, GAPDHP53, FGD5-AS1, MAML3, MIR4477B, CARD8, ENSG00000253819, RASSF2, RASSF5, CYB561D1, AL365434.1, RPL11, ENSG00000255947, PHF12, MAX, AC027601.4, U2SURP, AC091212.1, RPS19P7, TAPT1, ZMYM4, RNU6-503P, CCDC174, TMEM255B, SLC30A2,
MT-ND4, SSR1, SMCHD1, VCL, RPL5P31, RPL7AP21, CHST6, TKFC, TMEM165, NBPF11, AL357314.1, EFCAB7, AC004263.1, NRG1-IT1, SMARCA2, BRSK1, PTPRD, NOG, ZMYND12, AKR1D1, AL118556.1, JPH4, DHFR2, ENSG00000264186, PEDS1,
SFTA2, PEX2, RNU6-939P, CPEB1, ENSG00000274051, AC016717.1, RIMKLB, BCL2L2-PABPN1, PPARG, SNHG11, ADRA2A, VPS52, CNIH3-AS2, SNRPCP16, MIR4512, LAMC1-AS1, POPDC2, DSEL-AS1, SSR4P1, RHOJ, FCHSD2, ENSG00000266904, CPLX3, MYO15B, ENSG00000235174,
RASSF3, AC239799.1, OPTN, ENSG00000275201, CAMTA2, CD164, NLGN1, ENSG00000275468, RNU6-678P, ARMC6, CEBPZOS, EPHA10, F5, MTREX, FAHD2A, P3H1, UBE2D3, SPACA6, GNAO1-DT, TLE4, SATB1, LOC105373974, SETD2, RPL23P3, FHIP2B,
H2AC20, PAQR3, WDR35, BNIP3P8, TRIM11, ROBO3, COQ8B, FSAF1, RABEPK, GFM2, ENSG00000250938, AL137060.3, ENSG00000252461, NARS1, LINC01018, LOC101927661, FRMD4A, TRAJ28, ENSG00000196096, LOC105376713, ARMCX4, TSC22D4, AL445309.1, SBK2, SLC12A4,
SLC12A2-DT, GABRB3, LOC124902923, ENSG00000279286, CNP, DSG1-AS1, LOC124900318, RNU6-519P, SEC61G, NR2C2AP, CD101-AS1, DUS1L, SLC2A8, RAB12, TEAD1, LOC645967, KIAA1328P1, GPER1, CARNMT1, KATNA1, ENSG00000280530, ENSG00000273189, USP17L24, ENSG00000279015, LOC124900414,
IRGQ, LOC100419812, ZFHX3, TSPOAP1-AS1, MAP10, RITA1, GPR39, TAGLN2P2, COX16, AC002347.2, AC113143.1, RNU6-194P, UHRF2, PLEKHH3, ENSG00000239207, ENSG00000258539, LINC00939, KAZALD1-DT, CCL5-AS1, ENSG00000224629, ZBED6, HHEX, ANKRD20A5P, RPL7AP64, ADCY4,
PATL1-DT, ZPBP, AC092120.1, ENSG00000241383, ENSG00000239332, ENSG00000224040, TAAR2, HEYL, MEIS1, SLC22A23, ENSG00000274730, KRABD5, ELL2P3, PTAR1, ENSG00000256128, NDUFB7, PHF14, NAA40, REXO2, KLHL26, OR8B10P, CCDC152, AC084809.1, RCC1, SPATC1L,
PCED1B, PNLDC1, SNORA22C, AC005480.1, CDC42BPB, SEMA6C, DTNA-AS1, SH3GLB2, METTL26, AC104836.1, DOLPP1, COMMD4, ZNF417, RN7SL623P, LTB, RPL21P53, TCERG1, PHYKPL, AC119403.1, SLC30A3, UCHL1, ENSG00000251450, MRPS34, GYPC, PRPF40A,
ELAVL4-AS1, TRIM32, RNU6-997P, ENSG00000274874, ENSG00000240813, ENSG00000235816, CIPC, NEUROD2, CORIN, HAP1, AC007557.1, ENSG00000235910, ENSG00000198134, ENSG00000260247, GPM6B, SYPL1, MGA, AC007603.1, CLCN3, AL359962.2, SNORD34, ENSG00000254483, VEZF1, AL034428.1, USP15,
TRAJ27, ENSG00000231920, APOLTP, LINC01397, LINC01116, MAP1LC3A, MS4A7, IFITM3, AL050404.1, PRPF38A, ENSG00000232273, SIRT3, SYNJ2BP-COX16, UCK2, UBA52, ETF1, ZCWPW2, RN7SKP94, LINC00607, ZDHHC7, ILK, AL159169.3, PICART1, C1RL-AS1, MTF2,
GJC1, ATP6V0A1, MRPL51, EGFLAM-AS5, ENSG00000255147, FZD8, INTS3, LOC105374780, AC005618.2, COX6B2, TRMT61B, RNU6-856P, TBC1D10A, ENSG00000228956, ENSG00000229970, DLX2, CST6, TUBG1, ENSG00000282742, CYP4F8, KDM3A, AC008443.4, KRIT1, ENSG00000223884, DALRD3,
ENSG00000279329, MTCYBP16, CPVL-AS2, ENSG00000253125, FAM222B, SLC23A2, MYH4, AGAP2-AS1, AJM1, PLPP3, SNORD65C, MIR4479, ENSG00000116652, ENSG00000246560, CTNND1, PIN1, AC106732.1, LINC01360, MIDN, PDCD1, CYP2T1P, ENSG00000254692, ENSG00000279259, PCDHB9, RMND1,
ZNF670-ZNF695, SGCE, ENSG00000224452, AL355581.1, ZNFX1, ENSG00000229989, ELK3, CWH43, ENSG00000243494, LOC102723324, FGFR1, TIMELESS, AC080013.5, RNU2-21P, RNU6-1212P, FAM229A, RRM2B, RASL12, AP1S1, ISYNA1, SDHD, AC010261.1, ENSG00000263627, AC009093.2, LINC02345,
MINK1, ENSG00000280544, VXN, AC114776.1, CENPS, FIZ1, RPL36P1, EPB41L1, ENSG00000231137, ACAN, GPI, DMC1, PRELID3BP2, ENSG00000280139, LIPG, DPM2, RNU5B-1, SIRT6, SOX4, PPP1R18, RPS6KA5, ANLN, LDHAL6B, MIR4257, PCBP4,
GALNT14, AL139246.5, HEATR5B, BMP3, LINC02159, PABIR1, NECTIN4, EIF2B1, MECP2, LOC100287792, AL034550.1, LANCL1, CRY2, SCARNA11, TRMT1L, DDX55, RPS8P8, DPP8, MIR33B, RPL21P26, PPFIBP2, BORCS7, CNKSR2, APOO, ADCY3,
APBB1IP, ENSG00000167807, ASB8, INPP5K, MEAF6, ZNF227, MCL1, HERC6, ALMS1, TSSC4, SRRM5, ERVK3-1, ZNF200, AC134349.1, OTUD6B-AS1, TIPE3, ZNF436-AS1, HMGN2P22, PRKAA2, PPP1R16B, SPA17, EIF2B4, RFFL, LOC100422640, AL008635.1,
PFAS, PTCD2P2, KIAA1958, RNF7, ENSG00000229498, AL035420.2, PTEN, SH2D5, ENSG00000279957, ENSG00000258900, FNBP4, LINC02733, ENSG00000252850, ATP6V1C1, COA6, CCNE2, MIR4487, PIGU, RGMB, EIF4A1, ANKRD6, SLC25A24, ENSG00000233402, TNRC6C-AS1, ZNF491,
MIR5585, ENSG00000251322, NFASC, LRRC58, AP002907.1, RN7SL840P, RN7SL563P, TRIM2, SFRP5, BCKDHB, SIGLEC15, SCLT1, MCPH1, PHC1, RN7SL518P, XRCC3, ENSG00000236869, HLX, ENSG00000272679, POLRMTP2, AP000640.1, RN7SKP272, SSTR5-AS1, SNX29P2, ENSG00000252238,
C4orf51, MITD1, ENSG00000271495, STK36, ZNF426-DT, FAM13C, ARHGAP4, PRKN, RNU4-49P, RN7SL143P, PEX11G, AQP5-AS1, ALG8, TTBK2, S100A6, CISD2, PEAR1, AC006157.1, GOLGA7B-DT, OTX1, ENSG00000231675, NHERF1, P3H2-AS1, FAM151B, MRPS35,
SLC28A3-AS1, NMBR, ENSG00000234192, ENSG00000261429, ABHD2, MYLK, CCAR2, ADGRF1, SNX14, ENSG00000249096, SHC4, EGFR, ENSG00000257497, C10orf95, CYTH1, ENSG00000251396, LOC105374042, ENSG00000273129, ENSG00000277968, BMP10, ENSG00000259784, ENSG00000259171, IARS1, ENSG00000277718, OR51C1,
TPTE, ARL15, NEDD8, ENSG00000270986, DDX42, UQCRFS1-DT, LOC124906339, ENSG00000158747, DDIT4L, TAOK1, ENSG00000232894, APOBEC3A, FBL, RNF208, ZCRB1, GAR1-DT, ENSG00000241984, MAP3K7, AC010329.1, SLC41A3-AS1, FBXO4, MYCBP2, CASP14, AC090826.2, AL031710.2,
ZFP2, GPALPP1, GCM2, RPSAP25, SSRP1, RHBDD1, GAD2, ITPKB-IT1, LINC00957, C11orf91, MIR4497, KRTAP9-6, ENSG00000236862, AC010776.2, COX10-DT, HSDL1, ZNF160, GATC, ALG1L10P, AC015795.1, ENSG00000230021, TRDMT1, GRK4, TCP11L1, NPM1,
AC024084.1, ENSG00000203497, RPL6P10, LY6K, ZP3, AC079336.1, GGT6, TMEM178A, TMEM106B, HAUS6, SNAPC2, FGF6, PRKCH, DHFR, FAM133A, PSMD2, LSM14B, ADO, POLR1HASP, AC128709.1, RNA5SP185, ENSG00000233806, ENSG00000262879, AL157832.2, MR1,
NCLN, ZDHHC12, RNU7-50P, GYS1, RASA2-IT1, ENSG00000273249, HSPA8, DCAKD, ENSG00000180385, EPHX3, RNU5E-6P, TMT1B, NUMA1, RNA5SP155, SEC16A, ZMIZ2, DNM2, WIPF3, CAPN5, MIF, RPL41, MYO5B, DENR, TRAJ24, MAP2K1,
H2AC10P, RNVU1-28, ZNF17, HSPA1A, ENSG00000279520, ENSG00000253434, GNGT1, DYNC1H1, ENSG00000277524, ENSG00000239527, TRIM65, AC108449.1, MIR6814, MRPL46, TWF1, AL023584.2, ACSM2B, SHISA8, LINC01089, PIGO-AS1, JMJD6, SEC31A, ATF4, PLAGL2, CGREF1,
ABL1, GIRGL, LOC124900476, PLAC8, HSPB6, MSR1, ARL6IP1, ZNF561-AS1, LOC124901582, AC006026.3, PPP1R36, FNDC7, CCT4, WDFY3, RAB35, ENSG00000251539, PNMA1, MSANTD2-AS1, SAMTOR, PSMG4, ENSG00000268116, ENSG00000267168, IRF2, AL360012.1, MIR638,
AL355075.1, ENSG00000260156, ENSG00000237347, ENSG00000227014, CARF, ENSG00000238059, LDHAL6A, CSNK2A3, ZNF713, MKRN1, MTCO1P38, ADAT2, COPS2, RNF222, AC073626.1, ESAM, SLC38A4-AS1, SFT2D2, AC106028.2, YIPF7, CNPPD1, KLHDC10, SNHG5, MRAS, SYT7,
ZNF619, PSPN, AC092354.2, TARS1, SOD2, TBX19, GRM8, ASB2, ENSG00000214244, KLHL3, SLC43A2, ENSG00000224441, RXYLT1, PARP2, SFTPA2, ENSG00000227776, DEMA1, STK35, RALGDS, ANKRD20A3P, ENSG00000240063, PSEN2, NPM3, ENSG00000234282, PTS,
LOC124902280, ENSG00000257169, CEP15, ENSG00000233723, YY1AP1, ZNF845, NCOR2, SPINT3, RIPOR3-AS1, LRFN5, H2BC11, DNAAF19, VOPP1, PSTPIP1, TSPAN13, DEF6, RAD51, PSMB7, ASB5, HPS1, ENSG00000236107, STK16, EPHA5-AS1, POU2F3, UNC45A,
FAM149B1, DECR2, IMPDH2, DCLRE1C, DUSP16, RNA5SP95, AC010335.1, ZFC3H1, KRABD2, PDF, VAMP7, AC006435.3, ENSG00000265028, RPL21P124, WDR83, GRID2, AC025857.2, DDX11, APOL2, MAP3K21, UBB, CCDC138, SUCLA2-AS1, HBG2, FAM111B,
ENSG00000231328, DENND2B, RPL7AP58, FAM221B, ENSG00000243995, MIR3142HG, TYMS, MIR1225, DUSP15, IGFL2-AS1, ENSG00000255210, RPP38-DT, RELCH, UBAP1, ROCK2, C11orf65, LAMTOR1, CARS1-AS1, VWA5B2, TK2, RBM34, CHRNA6, AC108136.1, SLC1A5, AGO1,
ENSG00000259349, ENSG00000224357, GLRX2, PXN-AS1, ENSG00000273265, ENSG00000233307, CIAO1, AC090155.1, CELF5, ENSG00000279617, PPP2R2D, DOT1L, CPEB2-DT, ARL14EP, CAPN12, HES6, ARNT2, IPO11, ANKRD1, KCNC4, CASP6, CHKA, AC010422.2, ARNT2-AS3, PNPLA7,
ZNF687, ENSG00000255642, GCC2-AS1, RNA5SP19, NDUFA7, GPR21, RNF175, MSLN, EFCAB10, RANBP2, FANCD2, AGPAT3, CPT1B, DKK3, ENSG00000257126, NLRC3, ENSG00000274396, ENSG00000274922, SLC50A1, PTOV1, FRY, ENSG00000272663, ZC3HC1, AP001178.1, TEDDM1,
CLEC9A, KDSR-DT, ZSWIM4, TALDO1, COMMD7, LNX1, ABCC3, AL050403.2, KPNA7, TSPAN1, LINC00652, EPS8L2, FKBP3, STX16, ENSG00000235081, ENSG00000254065, RUFY4, AHSA2P, ENSG00000254091, ENSG00000270788, ENSG00000233717, LOC101927609, LGR6, OBSL1, ADI1,
SPECC1L, ENSG00000224713, PTDSS2, ENSG00000227959, MIR1285-2, LOC105375589, ATF7IP2, PARD6A, PDPN, TET3, FAM47E-STBD1, DHPS, RAB3IP-DT, AXIN1, PARPBP, TMEM26, CEP164, ENSG00000256664, MCU, F2R, TXLNB, ENSG00000282501, AC114803.1, MYO18A, FKBP14,
PRR18, LOC100287808, ZNF721, PIK3R5-DT, SAPCD1, DDRGK1, TRAV8-2, MAP4K1, ARL2, HIPK1, MACROD2, MAN1C1, JTB, AL157392.4, TULP4, MINCR, METTL25B, H2BC20P, ENSG00000232783, GOLT1B, SLC26A10P, INAVA, AC021188.1, BCAT1, DHRS4L1,
IGFN1, H2BC26, PGAM1P5, CDC25B, ENSG00000270604, LINC01348, SLC5A6, RPL36, CHEK1, ABCA12, EMB, ATP7BP1, STUM, MGLL, ENSG00000258485, ENSG00000283618, LMNA, DMAC2L, ZC3H3, IGLV5-45, NT5DC3, LINC01890, DGAT2, PPP5D1P, RN7SL62P,
ZNF329, RND1, ENSG00000234811, CCL4L2, HS3ST3A1, KAT6A, TRPC6P5, HEATR6, VSIG10, AL442128.2, ITGA7, PIP5K1A, ENSG00000221990, ENSG00000283460, ENSG00000245750, DACT3, ENSG00000259257, TRHDE, TSNARE1, TSPAN8, LOC100421751, FASTKD3, GDAP1L1, ENSG00000233836, FAM184B,
SLC25A37, CCNL2, WFDC10A, ENSG00000271880, ARFGEF2, FOXJ2, PDCD6IPP2, AJ009632.2, HS2ST1, MAP6, GARIN5A, NSMAF, PCP4, RAB11FIP2, LSM10, AL160313.1, RPL13, ENSG00000231376, TMCO2, RPH3AL, RAPGEF1, SF3B5, VPS25, AL158163.2, ENSG00000279748,
BBC3, TTC41P, LMO4, ARHGAP32, EPN2, CNTNAP5, TMEM41A, ENSG00000231188, LIN52, AC017048.3, RPL36P17, LRIG2, PDLIM4, DLGAP4, RNA5SP245, RNF6, CC2D2A, SCNN1A, LOC107986337, CADPS, DUX4L19, PLPBP, DMXL2, LINC02965, ENSG00000226900,
MNS1, ZCWPW1, ZG16, MIR1322, AL139824.1, GSN, ENSG00000260197, UBLCP1, ENSG00000275414, AC026688.2, FMNL3, CUZD1, CABYR, DSC3, PALD1, PBXIP1, DUSP18, ENSG00000260342, SLC35A4, TARS3, ENSG00000264834, POLG, TESMIN, LINC01003, AC139887.3,
HSD17B7P2, ENSG00000277830, UBE2V2P4, KCNE5, AP001269.4, IST1, CSMD3, STON2, GTSE1-DT, AQP4, ENSG00000250770, ENSG00000236172, CALU, NEO1, ENSG00000278880, ZFAT, DDR2, ZNF304, Z95114.4, FGL2, MTMR10, NECTIN3, UPK2, AC083801.2, AL391834.2,
C5AR1, NKAIN1, AC009088.1, TCF7L1, AP003068.1, PHYHD1, CACNA1B-AS2, RBPJ, LINC00685, ENSG00000229906, ENSG00000224888, RNU6-1094P, MORC3, THAP9, ENSG00000278897, SMC6, CYP4F33P, MTCH2, H2BC21, PIP4P2, DEPDC1-AS1, SLC52A1, ENSG00000253917, GUSBP2, LOC100418885,
ENSG00000242293, DDX19A, KCP, LRRC14, EXOSC7, KRABD4, ZMPSTE24, PODXL, TRAJ46, DUSP8, ENSG00000225807, SREBF1, MT-CO1, PIGC, CDKN2D, ALAS1, BBX, SSBP4, SLC4A1APP2, ENSG00000252284, MAPK8IP3, BMS1P4-AGAP5, CCDC183, CSRNP3, ENSG00000259709,
SPECC1-DT, AP3B2, HSD17B7, MTMR8, MYBPC1, VN1R80P, PPP1R14A, CFAP418-AS1, AKR1A1, CSTPP1, AC012150.1, RTN4R, RBCK1, NUCLEOLIN, WASL, RPS21-DT, FASTKD5, ENSG00000233797, ENSG00000280744, AC129510.1, ENSG00000258212, TEKTIP1, AC138028.6, MIR6500, BCO2,
SNX7, ENSG00000270228, GHRH, RPL12P45, MIR3621, KCNJ15, SNRNP200, AGK-DT, CCDC12, DPF1, DCTN4, HSPD1, SURF4, ENSG00000230183, CRKL, MRGPRX6P, PRXL2A, POU2F3-AS1, LINC02532, ENSG00000229999, ATG4D, OR52M2P, RBIS, RTCB, ENSG00000215790,
ENSG00000256083, ARHGEF17, PVRIG, PHF21A, SNX11, NDUFB8P2, NYAP1, MSANTD3-TMEFF1, LINC02971, RHPN1, NEURL1-AS1, RN7SL575P, VWA5A, ENSG00000275834, MAG, ENSG00000225446, ENSG00000228814, MIR200CHG, AC242426.3, EFNA1, GREM1-AS1, TMEM196, ENSG00000260101, ARAP1-AS2, ENSG00000248295,
ANKRD11, SLC10A3, UBOX5, DGCR8, MED22, RAB21, NEDD1, ENSG00000213513, BNIPL, ENSG00000272917, CCDC78, LOC124900325, ANKRD11-DT, ENSG00000261423, AL109945.1, NTRK3, CDCA7L, AMER1, AC025766.1, BRD9P1, ENSG00000269054, LOC100422639, BMP8B, MIR6807, EZR,
ZNF273, ERMAP, AC097103.1, ENSG00000238029, PRSS23, ZNF688, ENSG00000215464, MMP17, AC015722.1, GLIPR1L2, CHIT1, SORCS1, H3P1, MTF1, CLN6, RNU4-60P, RPS24P5, ENDOV, HTR3E, SMO, ABRACL, TTLL6, AC093424.1, LINC01448, GEMIN5,
CTSV, AL121578.3, VCF2, OXCT1, PSD3, RPL29P2, ENSG00000188365, CHCT1, VPS54, VASN, GOLPH3, AC074050.2, ARMC12, ENSG00000259467, HSF1, HNRNPD, ARK2N, HBB, RPL23AP21, CEP97, USP8, CDK12, HSP90AA1, AVPR1B, SACS,
NEDD4L, TOR2A, MTA2, TENT4A, TMPRSS5, AC104151.1, TBC1D30, ENSG00000256211, THOC5, RAPGEFL1, CLP1, CFAP206, AIP, ENSG00000266984, ZNF10, P2RY1, ENSG00000258411, SCPEP1, ETNK1, FOCAD-AS1, RN7SL65P, OR10S1, HBS1L, INTS2, LOC107986277,
ENSG00000273049, PTGIR, E2F4, PNP, MTCO3P12, NCDN, CARD11, PAX5, ITPKA, AL592166.1, PSMD7-DT, ENSG00000270084, RGS6, MIR100HG, FCF1, CAV1, INPP5J, ZFAND6, RCBTB1, ENSG00000279939, HACL1, SLC26A4, NDE1, AJUBA, BRI3BP,
AC004069.1, ATP6V0E2, RPL6, LOC105377366, CYP3A7, ENSG00000226652, RETREG2, MPV17L2, TMX4, H3-3A, ENSG00000266013, CEP170, LOC105373223, NFYB, COL17A1, CT69, ENSG00000272921, ENSG00000226419, MTPAP, DGCR2, SUMO1, SHPK, PABPC1, ENSG00000269787, AC110285.5,
ITSN1, NPPA, SCP2, TRAF3IP3, ENSG00000184188, RAB33B-AS1, HS1BP3-IT1, ZNF331, ZNF672, LOC102724452, IKZF1, TSNAX-DISC1, LCOR, NLRC5, Z97198.1, IRAG1-AS1, GRAMD1C, RNU4-11P, BFSP1, VASH1, YME1L1, ENSG00000273541, ORAI1, FAM3D-AS1, ENSG00000260641,
UBE2F, RPL8, AC104187.1, TBC1D2B, ZNF680, TYW1, ENSG00000229282, PHF6, AL139286.2, ENSG00000249047, SERPINB1, NELFB, RNA5SP45, PHF5A, AIMP2, AL513190.1, MIR378D2HG, DNPEP-AS1, AC233992.3, OR51A6P, MIR202HG, CMA1, LLPH-DT, MIR3929, ENSG00000267097,
EIF2B5, WDR36, LETM1, INTS4, AL024474.2, LINC02915, GRK2, LINC01252, TMF1, AC015563.2, NPB, TMEM138, RBAK-RBAKDN, RNF115, ENSG00000223600, RNU2-39P, CD99P1, AC090116.1, SULT2B1, MARCHF7, UBA6-DT, C1orf146, PARP8, FIGNL1, TIMM21,
AP001318.1, PTK2, FHDC1, OAZ3, SVBP, SAMD12, ZDHHC15, RAD51B, S100A5, LINC01586, LOC100289230, PDE7B, ULBP3, ENSG00000225530, DKK1, LOC124902769, STIMATE, LSM1, AL590705.1, ANO8, RNU2-14P, ENSG00000259354, KREMEN1, AC073263.2, ZNF585A,
TRMT13, ENSG00000237848, NAA35, ENSG00000271402, SGO2, ZNF652-AS1, ENSG00000232445, RHBDD3, TMEM68, IFNL4P1, PRRT1, ENSG00000234233, HDAC3, ENSG00000259595, DNAJC12, B4GALT4, RN7SL809P, TKT, ADCY6, RBM48, AC009087.1, ATF2, TICRR, KCNH7-AS1, CD24,
ZNF8-ERVK3-1, LOC100506474, HYMAI, CELSR2, WASH2P, GOLGA7B, MTPN, CLDN15, PPM1H, TMEM203, ENSG00000223847, HNF4G, DPYD, MIR130A, SRSF6, ENSG00000249514, RBAK, RN7SL868P, SAP30-DT, RN7SKP122, ZNF142, TMEM62, FSTL3, LOC100289479, SCARNA6,
RPL23AP51, IL6, LAMA5, TMC1, ITPR1, DPYSL3, C12orf42, TOPBP1, ENSG00000229931, LINC02741, SOAT1, SLC11A1, LOC124904072, NKAIN2, EPB41L4A, MYOCD-AS1, CTNNA2, MGRN1, LINC01163, PMS2P3, ZNF71, ENSG00000224730, AC069366.2, KSR1, LOC124900217,
ELP6, LRATD1, LOC101927687, DHTKD1, DCTD, EGFR-AS1, GRIPAP1, ENSG00000229360, DDX60L, EOLA1-DT, INHBE, DIXDC1, QDPR, RNU2-4P, OCIAD1, ADAMTSL5, ZNF644, NPTN, PGM1, SLC14A2, ENSG00000279644, ETV4, AC103996.2, ERGIC2, ENSG00000224121,
NDUFB9, CLEC2D, RPL37P19, SMAD7, PNMA5, TIMM23B, CREB3L1, SNORD70, CDIPT, PPP1R35-AS1, ENSG00000224086, ACTB, RPL27A, ENSG00000267001, SELENOW, YAF2, MRE11, CRYZL2P, FBXL6, ENSG00000226989, ENSG00000235035, RARS2, IFIT2, ENSG00000268731, ZNF30,
PPIL3, AC092803.1, ENSG00000258999, C8orf44, SLTM, AL451047.1, ENSG00000256627, ENSG00000255463, PIGM, ENSG00000239985, KIF20B, ENSG00000259341, OR5BN2P, CDH3, ACOT13, C5, ZSWIM6, AC026471.5, TMEM182, ENSG00000215483, ENSG00000225940, ENSG00000276386, AC004551.1, ENSG00000245552, APBB1,
KRTAP2-3, LRP1-AS, ENSG00000271264, TRAM2-AS1, SSBP1, AL158152.2, RASGRF1, LGALS4, RN7SL220P, DUOX2, NFATC2IP-AS1, HM13, LINC00664, PLCZ1, GFER, CDC42BPA, LINC01730, ZNF77, YBX2, CBLN4, ENSG00000254842, ENSG00000251296, C1QTNF9B, CNOT10, LOC124900237
